# negative regulation of cellular component organization

Organism: Homo sapiens
Source: Harmonizome dataset GO Biological Process Annotations
Set type: biological process
Association: gene-biological process associations from curated gene annotations
Measurement: association by literature curation

Any process that stops, prevents, or reduces the frequency, rate or extent of a process involved in the formation, arrangement of constituent parts, or disassembly of cell structures, including the plasma membrane and any external encapsulating structures such as the cell wall and cell envelope. (Gene Ontology, GO_0051129)

Genes (500):
ACAA2, ACD, ACE, ACVRL1, ADCY6, ADD1, ADD2, ADIPOQ, AICDA, AKT1, ANAPC1, ANAPC10, ANAPC11, ANAPC2, ANAPC4, ANAPC5, ANAPC7, ANKRD27, ANXA2, AP1AR, AP2M1, APC, APOA1, APOA2, APOBEC1,
APOC1, APOC2, APOC3, APOD, APOE, AR, ARAP1, ARF6, ARFGEF1, ARHGAP24, ARHGAP4, ARHGAP6, ARHGDIA, ARHGEF1, ARHGEF15, ARHGEF2, ARRB2, ATG5, ATG7, ATM, ATXN2, AURKA, AURKAIP1, AURKB, AVIL,
AVP, BCAS3, BCL2L1, BCOR, BIRC2, BMERB1, BMP4, BMP5, BMP7, BNIP3, BRCA1, BUB1, BUB1B, BUB3, CAPG, CAPZA1, CAPZA2, CAPZA3, CAPZB, CARMIL1, CAV1, CAV3, CBFA2T2, CCL21, CCNB1,
CCNF, CD300A, CDC16, CDC20, CDC23, CDC26, CDC27, CDC42, CDK5, CDK5R1, CDK5RAP2, CDKL3, CENPF, CFLAR, CHEK1, CHMP2A, CHMP4A, CHMP4B, CIB1, CIT, CITED1, CKAP2, CLASP1, CLASP2, CLIP3,
CLTC, CLU, CNN2, CORO1A, CORO1B, CRBN, CSK, CSNK2A1, CSNK2A2, CST3, CTBP1, CTNNBIP1, CXCL10, DAB1, DAB2, DAB2IP, DACT3, DCC, DDX3X, DFFA, DGUOK, DKK1, DLC1, DLG4, DMRT1,
DMTN, DNAJA4, DNAJB1, DNAJB2, DNAJB6, DNAJB8, DNAJC15, DNM2, DNMT1, DNMT3B, DPP4, DPYSL3, DRAXIN, EFNA1, EIF4EBP1, EML2, EML4, EPHA4, EPHB2, EPS8, ERCC1, ERCC4, ESPL1, ESPN, EVI5L,
EVL, FAP, FBXO43, FBXO5, FGF13, FGFR2, FGFR3, FHOD3, FKBP4, FLCN, FOXA1, FOXA2, FOXP3, FUZ, FXN, GDI1, GFAP, GFI1, GMFB, GMFG, GOPC, GORASP1, GPX1, GSK3B, GSN,
H3-4, HDAC2, HDAC6, HEY2, HGF, HIGD1A, HMGB1, HORMAD1, HPN, HRG, HSPA2, HSPA8, IER3, IFNG, IFT54, IGF1, IL36G, INPP5J, INPP5K, INS, INSIG1, IRAK3, ITGA3, ITGB1, ITGB1BP1,
ITM2C, JARID2, KANK1, KATNA1, KATNB1, KCNE1, KDM1A, KDM3A, KDM5A, KIAA0319, KIF14, KLHL22, KLK8, LCMT1, LDLRAD4, LGALS1, LGALS3, LIF, LIG3, LILRB1, LIMA1, LINGO1, LMNA, LMO4, LMOD1,
LMOD2, LMOD3, LMTK1, LPAR1, LRP4, LRRC15, LRRK2, LRRTM1, LRRTM2, LRSAM1, LYPLA1, LYPLAL1, LZTFL1, MACROH2A1, MAD1L1, MAD2L1, MAD2L2, MAG, MALSU1, MAP3K7, MAP6D1, MAPRE1, MBP, MECP2, MELTF,
MID1, MID1IP1, MMP14, MPV17L, MSH2, MT3, MTBP, MTF2, MTMR2, MTOR, MUL1, MYADM, MYOC, NANOS2, NEK2, NEUROD2, NFE2, NGEF, NGFR, NKX2-1, NME6, NOC2L, NOL3, NPM1, NR1H2,
NR1H3, NR2F1, NRP1, NTN1, NUBP1, NUMB, OMA1, OMG, OPA1, OPRD1, OSM, OTUB1, OVOL2, PACSIN1, PACSIN2, PACSIN3, PAFAH1B1, PAQR3, PARK7, PARL, PATL2, PAX5, PBLD, PER2, PEX14,
PEX5, PFN1, PFN2, PHF1, PICALM, PICK1, PID1, PIF1, PINK1, PKDCC, PLEKHH2, PLK1, PLK2, PLXNA3, PLXNB3, PMEPA1, PML, PMP22, POT1, PPFIA1, PPIF, PPM1A, PPP2CA, PPP2R5A, PRELID1,
PRKAR1A, PRKCD, PRKCZ, PRKD1, PRKN, PROM2, PRTN3, PSEN1, PSEN2, PSMD10, PSMG2, PTEN, PTGER4, PTK2, PTPRG, PTPRO, RABGEF1, RAC1, RACK1, RAD1, RAF1, RAP1GAP, RAP1GAP2, RAPGEF2, RAPGEF3,
RCC2, RDX, RGCC, RHOA, RHOQ, RNF6, ROBO2, RPL13A, RPS6KA2, RTN4, RTN4R, RUBCN, RUFY3, S1PR1, SACS, SAR1A, SBDS, SCAMP5, SCFD1, SCIN, SDHAF2, SEMA3A, SEMA3F, SEMA4F, SEMA5A,
SET, SETMAR, SEZ6, SFRP1, SFRP2, SHANK1, SHANK3, SHROOM2, SIN3A, SIRT1, SIRT2, SKI, SLC25A5, SLC35F6, SLIT1, SLIT2, SLN, SMAD6, SMAD7, SNAPIN, SNCA, SNX3, SNX33, SORL1, SOST,
SPART, SPECC1L, SPI1, SPOCK1, SPP1, SPTA1, SPTAN1, SPTB, SPTBN1, SPTBN2, SPTBN4, SPTBN5, SRC, SRGAP2C, STAT1, STIL, STMN1, STMN2, STRAP, SUPT6H, SVIP, SYNGAP1, SYT4, TACSTD2, TAF7,
TBC1D30, TBC1D4, TBC1D7, TBCD, TBX20, TBX5, TBX6, TERF1, TERF2, TERF2IP, TET1, TEX14, TGFB1, TGFBR3, THBS1, THRA, THY1, TIGAR, TINF2, TLX2, TMBIM1, TMC8, TMEM59, TMEM67, TMOD1,
TMOD2, TMOD3, TMOD4, TMSB10, TMSB4X, TMSB4Y, TNF, TNR, TOM1L1, TOM1L2, TP53, TPR, TRIAP1, TRIM37, TRIM54, TRIM9, TRIOBP, TRIP12, TRPV4, TTC3, TTK, TWF1, TWF2, TWIST1, UBE2B,
UBE2C, UBE2D1, UBE2E1, UBR5, UCN, ULK1, ULK2, UNC119, USP17L2, VASN, VAT1, VDAC2, VIL1, VILL, VIM, WAPL, WASF2, WASHC2C, WASL, WNT3, WNT3A, WNT5A, XAF1, YWHAH, ZNF207

Link: http://amigo.geneontology.org/amigo/term/GO:0051129
